protein-succinyllysine desuccinylase activity
Gallus gallus, Gene Ontology annotations

Catalysis of the reaction: N(6)-succinyl-L-lysyl-[protein] + NAD+ + H2O = 2''-O-succinyl-ADP-D-ribose + nicotinamide + L-lysyl-[protein].

Identifier: GO:0036055
Synonyms: peptidyl-succinyllysine desuccinylase activity
Parent terms: is a NAD-dependent protein lysine deacylase activity
Aspect: molecular function
Evidence codes: IBA biological aspect of ancestor; IEA electronic annotation; ISS sequence or structural similarity

Genes annotated directly (1):
- SIRT5 (sirtuin 5): enables, IEA; IBA; ISS
